Relations of Homo sapiens EMC1 in curated interaction databases, through Pathway Commons

EMC1 interacts with AARS1 (BioGRID) [PMID 27342126]; ACAD9 (BioGRID) [PMID 27342126]; ACADVL (BioGRID) [PMID 27342126]; ACLY (BioGRID) [PMID 27342126]; ACP3 (BioGRID) [PMID 28675297]; ACSL3 (BioGRID) [PMID 27342126]; ADIPOR2 (BioGRID) [PMID 35993436]; ADPGK (BioGRID) [PMID 33961781]; AFG3L2 (BioGRID) [PMID 27342126]; AGL (BioGRID) [PMID 27342126]; AHNAK (BioGRID) [PMID 27342126]; AHNAK2 (BioGRID) [PMID 27342126]; AIMP1 (BioGRID) [PMID 27342126]; AK2 (BioGRID) [PMID 27342126]; AKAP1 (BioGRID) [PMID 34079125]; ALDH7A1 (BioGRID) [PMID 27342126]; ALDOA (BioGRID) [PMID 27342126]; ANP32B (BioGRID) [PMID 27342126]; ANPEP (BioGRID) [PMID 34709727]; ANXA1 (BioGRID) [PMID 27342126]; ANXA2 (BioGRID) [PMID 27342126]; ANXA3 (BioGRID) [PMID 27342126]; ANXA5 (BioGRID) [PMID 27342126]; APOA2 (BioGRID) [PMID 33961781]; APOC3 (BioGRID) [PMID 33961781].
EMC1 interacts with ARF6 (IntAct) [PMID 17353931]; ARMCX3 (BioGRID) [PMID 31536960]; ASS1 (BioGRID) [PMID 27342126]; ATAD1 (BioGRID) [PMID 27342126]; ATG2A (IntAct) [PMID 31412244]; ATP13A1 (BioGRID) [PMID 27342126]; ATP1A1 (BioGRID) [PMID 27342126]; ATP1B3 (IntAct/BioGRID) [PMID 26186194, 28514442, 33961781]; ATP1B4 (IntAct/BioGRID) [PMID 26186194, 28514442, 33961781]; ATP2A2 (BioGRID) [PMID 27342126]; ATP2B1 (BioGRID) [PMID 27342126]; ATP2B4 (BioGRID) [PMID 27342126]; ATP2C1 (BioGRID) [PMID 27342126]; ATP5F1A (BioGRID) [PMID 27342126]; ATP5F1B (BioGRID) [PMID 27342126]; ATP6AP1 (BioGRID) [PMID 27342126]; ATP6AP2 (BioGRID) [PMID 27342126]; ATP6V0A1 (BioGRID) [PMID 27342126]; ATP6V0A2 (BioGRID) [PMID 27342126]; ATP6V0D1 (BioGRID) [PMID 27342126]; BASP1 (BioGRID) [PMID 27342126]; BCAP31 (BioGRID) [PMID 27342126, 34079125]; BIRC3 (BioGRID) [PMID 30948266]; BSG (BioGRID) [PMID 34709727]; BTNL3 (BioGRID) [PMID 33961781].
EMC1 interacts with BZW2 (BioGRID) [PMID 27342126]; CA9 (BioGRID) [PMID 28692057]; CALM1 (BioGRID) [PMID 27342126]; CALM2 (BioGRID) [PMID 27342126]; CALM3 (BioGRID) [PMID 27342126]; CALR (BioGRID) [PMID 27342126]; CALR3 (BioGRID) [PMID 31056421, 34079125]; CALU (BioGRID) [PMID 22939629, 34079125]; CANX (IntAct/BioGRID) [PMID 22119785, 27342126, 29568061, 35271311]; CAPNS1 (BioGRID) [PMID 27342126]; CAV1 (BioGRID) [PMID 27342126]; CCDC47 (BioGRID) [PMID 35271311]; CCDC6 (BioGRID) [PMID 35384245]; CCT7 (BioGRID) [PMID 27342126]; CD109 (BioGRID) [PMID 27342126]; CD274 (BioGRID) [PMID 32941674]; CD55 (BioGRID) [PMID 27342126]; CDC42 (BioGRID) [PMID 31871319]; CENPH (IntAct) [PMID 17353931]; CFTR (IntAct) [PMID 36012204]; CHCHD2 (BioGRID) [PMID 27342126]; CKAP4 (BioGRID) [PMID 27342126]; CLEC16A (BioGRID) [PMID 36538041]; CLEC4D (BioGRID) [PMID 34709727]; CLEC4E (BioGRID) [PMID 34709727].
EMC1 interacts with COASY (BioGRID) [PMID 27342126]; COPA (BioGRID) [PMID 35271311]; COPE (BioGRID) [PMID 35271311]; COPS5 (BioGRID) [PMID 31950832]; COX4I1 (BioGRID) [PMID 27342126, 34079125]; COX5B (BioGRID) [PMID 27342126]; CPS1 (BioGRID) [PMID 27342126]; CPSF3 (BioGRID) [PMID 27342126]; CPT1A (BioGRID) [PMID 27342126]; CSE1L (BioGRID) [PMID 27342126]; CTDNEP1 (IntAct/BioGRID) [PMID 27880917]; CTSL (BioGRID) [PMID 34709727]; CTSS (BioGRID) [PMID 34709727]; CUL3 (IntAct/BioGRID) [PMID 21145461]; CUL7 (BioGRID) [PMID 24711643]; CXADR (BioGRID) [PMID 27342126]; CYB5B (BioGRID) [PMID 27342126]; CYB5R1 (BioGRID) [PMID 27342126]; CYB5R3 (BioGRID) [PMID 27342126]; CYC1 (BioGRID) [PMID 27342126]; DDOST (BioGRID) [PMID 27342126, 35271311]; DERL1 (IntAct/BioGRID) [PMID 22119785]; DERL2 (IntAct/BioGRID) [PMID 22119785]; DISC1 (IntAct/BioGRID) [PMID 29961565]; DNAJA2 (BioGRID) [PMID 27342126].
EMC1 interacts with DNAJB11 (BioGRID) [PMID 33957083]; DNAJB12 (BioGRID) [PMID 33957083]; DNAJB9 (BioGRID) [PMID 33957083]; DNAJC1 (BioGRID) [PMID 33957083]; DNAJC10 (BioGRID) [PMID 33957083]; DNAJC14 (BioGRID) [PMID 33957083]; DNAJC16 (BioGRID) [PMID 33957083]; DNAJC22 (BioGRID) [PMID 33957083]; DNAJC25 (BioGRID) [PMID 33957083]; DNAJC3 (BioGRID) [PMID 33957083]; DNAJC30 (BioGRID) [PMID 33957083]; DPP4 (BioGRID) [PMID 34709727]; DYNC1H1 (BioGRID) [PMID 27342126]; ECHS1 (BioGRID) [PMID 27342126]; EDEM3 (BioGRID) [PMID 28366632]; EFTUD2 (BioGRID) [PMID 28515276]; EMC10 (IntAct/BioGRID) [PMID 27342126, 32439656, 33961781, 35271311]; EMC2 (IntAct/BioGRID) [PMID 22119785, 26186194, 26496610, 27342126, 28514442, 32439656 and 2 more]; EMC3 (IntAct/BioGRID) [PMID 22119785, 27342126, 28514442, 32439656, 33961781, 35271311]; EMC4 (IntAct/BioGRID) [PMID 22119785, 32439656, 33961781, 35271311]; EMC6 (IntAct/BioGRID) [PMID 32439656, 33961781]; EMC7 (IntAct/BioGRID) [PMID 22119785, 27342126, 28514442, 32439656, 33961781, 35271311]; EMC8 (IntAct/BioGRID) [PMID 22119785, 27342126, 32439656, 33961781, 35271311]; EMC9 (IntAct/BioGRID) [PMID 28514442, 32439656, 33961781, 35271311]; ENO1 (IntAct/BioGRID) [PMID 22119785, 27342126].
EMC1 interacts with EP300 (BioGRID) [PMID 33742100]; EPHA10 (IntAct/BioGRID) [PMID 35384245]; EPHA7 (IntAct/BioGRID) [PMID 28514442, 33961781]; EPHA8 (IntAct/BioGRID) [PMID 35384245]; ERLIN1 (BioGRID) [PMID 27342126]; ERLIN2 (BioGRID) [PMID 27342126]; ERMP1 (BioGRID) [PMID 27342126]; ESR1 (IntAct/BioGRID) [PMID 31527615]; ESR2 (BioGRID) [PMID 29509190]; ETFA (BioGRID) [PMID 27342126]; EXTL2 (BioGRID) [PMID 27342126]; FAF2 (BioGRID) [PMID 26389662, 27342126]; FAM162A (BioGRID) [PMID 27342126]; FASN (BioGRID) [PMID 27342126]; FBXO2 (BioGRID) [PMID 33961781]; FBXO6 (BioGRID) [PMID 22268729, 32409323]; FIS1 (BioGRID) [PMID 32877691]; FKBP10 (BioGRID) [PMID 27342126]; FKBP8 (BioGRID) [PMID 27342126, 32877691]; FLOT1 (BioGRID) [PMID 22939629]; FOLR1 (BioGRID) [PMID 27342126]; FXR1 (BioGRID) [PMID 27342126]; FYN (BioGRID) [PMID 27342126]; GALNT2 (BioGRID) [PMID 27342126]; GANAB (BioGRID) [PMID 27342126].
EMC1 interacts with GAPDH (BioGRID) [PMID 27342126]; GCN1 (BioGRID) [PMID 27342126]; GDI2 (BioGRID) [PMID 27342126]; GFPT1 (BioGRID) [PMID 27342126]; GNAI1 (BioGRID) [PMID 27342126]; GNAI3 (BioGRID) [PMID 27342126]; GOSR2 (BioGRID) [PMID 27342126]; GPI (BioGRID) [PMID 27342126]; GYS1 (BioGRID) [PMID 27342126]; HDGF (BioGRID) [PMID 27342126]; HK1 (BioGRID) [PMID 31536960]; HLA-A (BioGRID) [PMID 27342126]; HLA-C (BioGRID) [PMID 27342126]; HM13 (BioGRID) [PMID 27342126]; HSCB (IntAct/BioGRID) [PMID 28380382]; HSPA13 (BioGRID) [PMID 33957083]; HSPA4 (BioGRID) [PMID 27342126]; HSPA5 (BioGRID) [PMID 33957083]; HUWE1 (BioGRID) [PMID 27342126]; ICAM1 (BioGRID) [PMID 27342126]; ILF2 (BioGRID) [PMID 22939629]; ILF3 (BioGRID) [PMID 22939629]; IMPDH2 (BioGRID) [PMID 27342126]; INSR (IntAct/BioGRID) [PMID 35384245]; ISG15 (BioGRID) [PMID 33024031].
EMC1 interacts with ITGB1 (BioGRID) [PMID 27342126]; KARS1 (BioGRID) [PMID 27342126]; KIDINS220 (BioGRID) [PMID 27342126]; KLHL22 (BioGRID) [PMID 33961781]; KRAS (BioGRID) [PMID 27342126]; L1CAM (BioGRID) [PMID 27342126]; LAMP1 (IntAct/BioGRID) [PMID 29568061]; LARS1 (BioGRID) [PMID 27342126]; LDHA (BioGRID) [PMID 27342126]; LMAN1 (BioGRID) [PMID 27342126]; LMAN2 (BioGRID) [PMID 27342126]; LMBR1L (BioGRID) [PMID 31073040]; LMNA (IntAct/BioGRID) [PMID 29568061, 32344865]; LONP1 (BioGRID) [PMID 27342126]; LRRC59 (BioGRID) [PMID 34079125]; LRRK2 (IntAct) [PMID 31046837]; LYN (BioGRID) [PMID 27342126]; MAP1LC3B (BioGRID) [PMID 31006538]; MAPT (IntAct) [PMID 35063084]; MBOAT7 (BioGRID) [PMID 27342126]; MDH1 (BioGRID) [PMID 27342126]; MDH2 (BioGRID) [PMID 27342126]; MELTF (BioGRID) [PMID 27342126]; MGST1 (BioGRID) [PMID 27342126]; MME (BioGRID) [PMID 27342126].
EMC1 interacts with MMGT1 (IntAct/BioGRID) [PMID 22119785, 26496610, 27342126, 32439656, 33961781, 35271311]; MMP15 (BioGRID) [PMID 27342126]; MRPL23 (BioGRID) [PMID 27342126]; MRPL37 (BioGRID) [PMID 27342126]; MRPL48 (BioGRID) [PMID 27342126]; MSLN (BioGRID) [PMID 27342126]; MT-CO1 (BioGRID) [PMID 27342126]; MYOF (BioGRID) [PMID 27342126]; NASP (BioGRID) [PMID 27342126]; NCLN (BioGRID) [PMID 35271311]; NDFIP1 (BioGRID) [PMID 33961781]; NDUFA9 (BioGRID) [PMID 27342126]; NDUFB5 (BioGRID) [PMID 27342126]; NDUFB9 (BioGRID) [PMID 27342126]; NDUFS1 (BioGRID) [PMID 27342126]; NDUFS2 (BioGRID) [PMID 27342126]; NDUFV1 (BioGRID) [PMID 27342126]; NNT (BioGRID) [PMID 27342126]; NOMO1 (BioGRID) [PMID 33961781]; NOP56 (BioGRID) [PMID 34079125]; NPC1 (BioGRID) [PMID 33144569]; NPEPPS (BioGRID) [PMID 27342126]; NSDHL (BioGRID) [PMID 27342126]; NTRK1 (BioGRID) [PMID 25921289]; NUP210 (BioGRID) [PMID 27342126].
EMC1 interacts with NUP35 (BioGRID) [PMID 32344865]; OGDH (BioGRID) [PMID 27342126]; OGDHL (BioGRID) [PMID 33961781]; OMA1 (BioGRID) [PMID 27342126]; OR4N2 (BioGRID) [PMID 33961781]; OTULINL (BioGRID) [PMID 31056421]; OXA1L (BioGRID) [PMID 27342126]; P2RX4 (BioGRID) [PMID 26186194, 33961781]; P2RY6 (IntAct/BioGRID) [PMID 30833792]; P4HB (BioGRID) [PMID 27342126]; PAICS (BioGRID) [PMID 27342126]; PCK2 (BioGRID) [PMID 27342126]; PCM1 (BioGRID) [PMID 35384245]; PDE2A (BioGRID) [PMID 33087821]; PDIA4 (BioGRID) [PMID 34079125]; PGAM1 (BioGRID) [PMID 27342126]; PGM1 (BioGRID) [PMID 27342126]; PHB1 (BioGRID) [PMID 27342126]; PIGK (BioGRID) [PMID 27342126]; PKM (BioGRID) [PMID 27342126]; PLD3 (BioGRID) [PMID 35007762]; PLD4 (BioGRID) [PMID 35007762]; PLD6 (BioGRID) [PMID 35007762]; PLEKHA4 (BioGRID) [PMID 31091453]; PLGRKT (IntAct) [PMID 29568061].
EMC1 interacts with PLOD1 (BioGRID) [PMID 27342126]; PLOD2 (BioGRID) [PMID 27342126]; PON2 (BioGRID) [PMID 33961781]; POR (BioGRID) [PMID 27342126]; POTEF (BioGRID) [PMID 33961781]; PPP1R12A (BioGRID) [PMID 27342126]; PRDX3 (BioGRID) [PMID 27342126]; PRDX6 (BioGRID) [PMID 27342126]; PRKDC (BioGRID) [PMID 27342126]; PRKN (BioGRID) [PMID 35509820]; PRPF6 (BioGRID) [PMID 27342126]; PRPF8 (BioGRID) [PMID 27342126]; PSEN1 (IntAct/BioGRID) [PMID 25959826]; PSMC5 (BioGRID) [PMID 27342126]; PSMD1 (BioGRID) [PMID 27342126]; PTGES2 (BioGRID) [PMID 27342126]; PTPN1 (BioGRID) [PMID 27342126, 32877691]; PTPRO (BioGRID) [PMID 28675297]; PTRH2 (BioGRID) [PMID 29568061]; PYGB (BioGRID) [PMID 27342126]; PYGL (BioGRID) [PMID 27342126]; RAB14 (BioGRID) [PMID 27342126]; RAB2A (BioGRID) [PMID 27342126]; RAB5A (BioGRID) [PMID 27342126]; RAB7A (BioGRID) [PMID 27342126, 34432599].
EMC1 interacts with RAC1 (BioGRID) [PMID 31871319]; RAC2 (BioGRID) [PMID 31871319]; RAC3 (BioGRID) [PMID 31871319]; RALA (BioGRID) [PMID 27342126]; RALB (BioGRID) [PMID 27342126]; RANBP1 (BioGRID) [PMID 27342126]; RANBP2 (BioGRID) [PMID 27342126]; RANGAP1 (BioGRID) [PMID 27342126]; RB1CC1 (BioGRID) [PMID 34226595]; RER1 (BioGRID) [PMID 27342126]; RET (IntAct/BioGRID) [PMID 35384245]; RHOA (BioGRID) [PMID 31871319]; RHOC (BioGRID) [PMID 31871319]; RHOD (BioGRID) [PMID 31871319]; RHOF (BioGRID) [PMID 31871319]; RHOG (BioGRID) [PMID 31871319]; RHOH (BioGRID) [PMID 31871319]; RHOJ (BioGRID) [PMID 31871319]; RHOT2 (BioGRID) [PMID 32877691]; RMDN3 (BioGRID) [PMID 32877691]; RND1 (BioGRID) [PMID 31871319]; RND2 (BioGRID) [PMID 31871319]; RND3 (BioGRID) [PMID 31871319]; ROR2 (IntAct/BioGRID) [PMID 35384245]; RPL32 (BioGRID) [PMID 35271311].
EMC1 interacts with RPN1 (BioGRID) [PMID 27342126]; RPN2 (BioGRID) [PMID 27342126, 36168628]; RSL1D1 (BioGRID) [PMID 27342126]; RTN4 (BioGRID) [PMID 27342126]; S100A11 (BioGRID) [PMID 27342126]; SARS1 (BioGRID) [PMID 27342126]; SCARB2 (BioGRID) [PMID 27342126]; SCFD1 (BioGRID) [PMID 27342126]; SCGB1C1 (BioGRID) [PMID 33961781]; SCGB1D1 (BioGRID) [PMID 33961781]; SDHA (BioGRID) [PMID 27342126]; SDHB (BioGRID) [PMID 27342126]; SEC11A (BioGRID) [PMID 27342126]; SEC61B (BioGRID) [PMID 34079125, 35271311]; SEC63 (BioGRID) [PMID 27342126, 33957083]; SF3A1 (BioGRID) [PMID 27342126]; SF3B1 (BioGRID) [PMID 27342126]; SFXN1 (BioGRID) [PMID 27342126]; SFXN3 (BioGRID) [PMID 27342126]; SLC12A3 (BioGRID) [PMID 27342126]; SLC25A11 (BioGRID) [PMID 27342126]; SLC25A12 (BioGRID) [PMID 27342126]; SLC25A13 (BioGRID) [PMID 27342126]; SLC25A24 (BioGRID) [PMID 27342126]; SLC25A4 (BioGRID) [PMID 27342126].
EMC1 interacts with SLC25A46 (BioGRID) [PMID 32877691]; SLC25A5 (BioGRID) [PMID 27342126]; SLC25A6 (BioGRID) [PMID 27342126]; SLC4A7 (BioGRID) [PMID 27342126]; SMC3 (BioGRID) [PMID 27342126]; SNAP23 (BioGRID) [PMID 27342126]; SOAT1 (BioGRID) [PMID 27342126]; SPCS1 (BioGRID) [PMID 27342126]; SPCS2 (BioGRID) [PMID 27342126]; SPPL3 (BioGRID) [PMID 33961781]; ST14 (BioGRID) [PMID 33961781]; ST7 (BioGRID) [PMID 29395067]; STOM (BioGRID) [PMID 27342126]; STOML2 (BioGRID) [PMID 27342126]; STT3A (BioGRID) [PMID 27342126]; STT3B (BioGRID) [PMID 27342126, 35271311]; SUB1 (BioGRID) [PMID 27342126]; SUPT5H (BioGRID) [PMID 27342126]; SYNE3 (BioGRID) [PMID 34079125]; TAGLN2 (BioGRID) [PMID 27342126]; TCIRG1 (BioGRID) [PMID 27342126]; TCTN1 (IntAct/BioGRID) [PMID 26638075]; TCTN2 (IntAct/BioGRID) [PMID 26638075]; TCTN3 (IntAct/BioGRID) [PMID 26638075]; TFCP2 (IntAct) [PMID 20195357].
EMC1 interacts with TFRC (BioGRID) [PMID 34709727]; TGOLN2 (BioGRID) [PMID 35696571]; TIMM44 (BioGRID) [PMID 27342126]; TIPARP (BioGRID) [PMID 35439318]; TKT (BioGRID) [PMID 27342126]; TLN1 (BioGRID) [PMID 27342126]; TMBIM4 (IntAct) [PMID 17353931]; TMED10 (BioGRID) [PMID 33961781]; TMED2 (BioGRID) [PMID 27342126, 33961781]; TMED4 (BioGRID) [PMID 27342126]; TMED5 (BioGRID) [PMID 33961781]; TMED9 (BioGRID) [PMID 27342126, 33961781]; TMEM106B (BioGRID) [PMID 33545068]; TMEM120B (BioGRID) [PMID 33961781]; TMEM17 (IntAct/BioGRID) [PMID 26638075]; TMEM216 (IntAct/BioGRID) [PMID 26638075]; TMEM237 (IntAct/BioGRID) [PMID 26638075]; TMEM43 (BioGRID) [PMID 27342126]; TMEM67 (IntAct/BioGRID) [PMID 26638075]; TMPRSS11B (BioGRID) [PMID 34709727]; TMPRSS13 (BioGRID) [PMID 33961781]; TMPRSS2 (BioGRID) [PMID 34709727]; TMTC3 (BioGRID) [PMID 27342126]; TNIK (IntAct) [PMID 17353931]; TOMM70 (BioGRID) [PMID 27342126].
EMC1 interacts with TOR1AIP1 (BioGRID) [PMID 27342126]; TP53 (BioGRID) [PMID 32807901]; TPI1 (BioGRID) [PMID 27342126]; TPR (BioGRID) [PMID 27342126]; TPTE (IntAct/BioGRID) [PMID 27880917]; TRDN (BioGRID) [PMID 33961781]; TRIM28 (BioGRID) [PMID 29955894]; TRIM67 (BioGRID) [PMID 36215168]; TSC22D1 (IntAct/BioGRID) [PMID 17353931]; UBAC2 (IntAct/BioGRID) [PMID 22119785]; UGGT1 (BioGRID) [PMID 27342126]; UNC93B1 (IntAct/BioGRID) [PMID 30833792]; UQCRC1 (BioGRID) [PMID 27342126]; UQCRC2 (BioGRID) [PMID 27342126]; UQCRFS1 (BioGRID) [PMID 27342126]; VAPA (BioGRID) [PMID 34079125]; VCP (BioGRID) [PMID 29540532]; VDAC1 (BioGRID) [PMID 27342126]; VDAC2 (IntAct/BioGRID) [PMID 22119785]; VIRMA (BioGRID) [PMID 29507755]; VPS35 (BioGRID) [PMID 27342126]; VSTM1 (BioGRID) [PMID 33961781]; XPO1 (BioGRID) [PMID 27342126]; XPO5 (BioGRID) [PMID 27342126]; YME1L1 (BioGRID) [PMID 27342126].
EMC1 interacts with YWHAB (IntAct/BioGRID) [PMID 36931259]; YWHAH (IntAct/BioGRID) [PMID 36931259]; ZACN (IntAct/BioGRID) [PMID 26186194, 28514442, 33961781]; ZMPSTE24 (BioGRID) [PMID 27342126]; ZRANB1 (BioGRID) [PMID 35944360].
EMC1 is in a complex with EMC10 (IntAct) [PMID 14681455, 29242231, 32439656, 32459176]; EMC2 (IntAct) [PMID 14681455, 29242231, 32439656, 32459176]; EMC3 (IntAct) [PMID 14681455, 29242231, 32439656, 32459176]; EMC4 (IntAct) [PMID 14681455, 29242231, 32439656, 32459176]; EMC6 (IntAct) [PMID 14681455, 29242231, 32439656, 32459176]; EMC7 (IntAct) [PMID 14681455, 29242231, 32439656, 32459176]; EMC8 (IntAct) [PMID 14681455, 29242231, 32439656, 32459176]; EMC9 (IntAct) [PMID 14681455, 29242231, 32439656, 32459176]; MMGT1 (IntAct) [PMID 14681455, 29242231, 32439656, 32459176].